ZNF423 human tf ARCHS4 coexpression
Homo sapiens, Enrichr library ARCHS4 TFs Coexp

Set type: genes whose expression correlates most with the named gene across public RNA-seq samples
Resource: http://amp.pharm.mssm.edu/archs4

Genes (299):
ABI2, AC002310.13, ACVR2B, ADAMTS7, ADD2, ADGRL1, ADGRL2, ADGRL3, AFDN, AGAP1, AGPAT4, AHDC1, AIF1L, ALDH7A1, ANOS1, APBA2, APC2, ARID3B, ARK2C, ARVCF, ASTN1, AUTS2, B4GALNT4, BASP1, BCL9,
BEX3, BOC, BPTF, BRSK2, C14orf132, CA14, CACHD1, CACNG7, CAMK2N2, CAMSAP1, CAMTA1, CBX1, CBX5, CDH2, CDH4, CDON, CECR2, CELF3, CELSR2, CELSR3, CENPV, CERS1, CHCHD3P3, CHD7, CIB2,
CLIP3, CNTFR, COL26A1, COL4A6, CPXM1, CRB2, CRMP1, CTB-167G5.3, CTNND2, DACH1, DBN1, DCHS1, DCLK1, DCLK2, DDR1, DISP3, DNAJB5, DPYSL3, DPYSL4, DPYSL5, DRAXIN, DTX4, DUX4L19, EBF3, EFNB2,
EFS, ELAVL3, ETFBKMT, EXTL3, FAM131B, FAM171A1, FAM171A2, FBN3, FEZ1, FGFR1, FIGNL2, FNBP1L, FZD3, FZD7, GJC1, GLI2, GPC2, GPC4, GPR173, GPT2, GREB1L, GRIK5, HDAC2, HES3, HIP1,
HM190170.1, HNRNPA0, HNRNPA1, HS6ST1, IGDCC3, IGF2BP1, IGF2BP2, IGF2BP3, IGFBP2, IGFBPL1, IGLON5, IL17RD, ILDR2, INPP5F, IRX1, IRX2, ITSN1, JPH4, JPT1, KCNQ2, KIF1A, KIF1B, KIF3C, KIF5C, KLC1,
KLHL23, KRT8P11, LBX1, LIN28A, LLGL1, LRIG1, LRP8, LRRC4B, LRRN1, MACROH2A2, MAGED4, MAGED4B, MAGEF1, MAGI1, MAP2, MAP6, MAPT, MARCKSL1, MATCAP1, MDK, MEGF10, MEGF8, MEIS3, MEST, METRN,
MEX3A, MID1, MIDN, MN1, MPDZ, MPP2, MYEF2, MYH10, NCAM1, NDN, NDUFB4P12, NEO1, NES, NGRN, NINL, NIPSNAP1, NKAIN1, NLGN2, NLGN4X, NOTCH4, NOVA1, NPAS3, NR2F1, NREP, NSG2,
NUTM2G, NXN, NYNRIN, OAZ2, OBSL1, OLFM2, OR7E117P, PALM, PBX1, PCBP4, PCDHA11, PCDHGB6, PCGF2, PDE9A, PDZD4, PFKM, PHC1, PHF21B, PIP4K2B, PKIA, PLEKHG4B, PLPPR3, PLTP, PODXL, PODXL2,
POU2F1, POU3F3, POU5F1, PRDX2, PRR36, PRRC2B, PSIP1, PTMS, PTN, PTPRD, PTPRG, PTPRS, RBFOX2, RCN2, RCOR2, RGMA, RHBDL3, RND2, ROBO1, RP11-106J23.1, RP11-436J20.1, RP11-98D18.7, RP3-403A15.5, RP4-800G7.1, RSF1,
SALL1, SALL2, SALL4, SBK1, SDK1, SDK2, SELENOW, SEMA6A, SEMA6C, SEPHS1, SEPTIN3, SEZ6L2, SFRP2, SLC16A2, SLC7A3, SLIT1, SMARCA4, SMO, SNRPN, SORCS2, SOX12, SOX2, SPRY3, SRGAP3, SSBP3,
STOX2, TBC1D16, TCF7L1, TEAD2, TENM3, TENM4, TET1, TMEFF1, TMEM178B, TMSB15A, TRIM24, TRIM67, TRIM71, TSPAN11, TSPAN18, TTC3, TTYH1, TUBA1A, TUBB, TUBB2A, TUBB2B, TUBB3, UBE2E3, UCHL1, USP44,
VASH2, VRTN, WASF3, WBP4, WLS, WSCD1, XKR7, YWHAE, ZBTB12, ZFTA, ZIC1, ZIC2, ZIC3, ZIC4, ZIC5, ZMYM3, ZNF219, ZNF462, ZNF521, ZNF532, ZNF608, ZNF618, ZSCAN10, ZSCAN18
